Set: SHOX
Species: Homo sapiens
Database: Harmonizome dataset Pathway Commons Protein-Protein Interactions
Description: short stature homeobox. This gene belongs to the paired homeobox family and is located in the pseudoautosomal region 1 (PAR1) of X and Y chromosomes. Defects in this gene are associated with idiopathic growth retardation and in the short stature phenotype of Turner syndrome patients. This gene is highly conserved across species from mammals to fish to flies. Alternatively spliced transcript variants encoding different isoforms have been noted for this gene. [provided by RefSeq, Jul 2008] (NCBI Entrez Gene Database, 6473)
Link: http://www.ncbi.nlm.nih.gov/gene/6473
Set type: interacting protein
Association: protein-protein associations from low-throughput or high-throughput protein-protein interaction data
Measurement: association by data aggregation

Genes (3):
- SOX6 (SRY-box transcription factor 6)
- CSNK2A1 (casein kinase 2 alpha 1)
- SOX5 (SRY-box transcription factor 5)
